GO term: CD8-positive, alpha-beta T cell homeostasis
Species: Homo sapiens
Database: Gene Ontology annotations
Description: The process of regulating the proliferation and elimination of CD8-positive alpha-beta T cells such that the total number of CD8-positive alpha-beta T cells within a whole or part of an organism is stable over time in the absence of an outside stimulus.
Identifier: GO:0160165
Parent terms: is a T cell homeostasis
Aspect: biological process
Evidence codes: NAS non-traceable author statement

Genes annotated directly (15):
- PSMA1 (proteasome 20S subunit alpha 1): involved in, NAS PMID:33815406
- PSMA2 (proteasome 20S subunit alpha 2): involved in, NAS PMID:33815406
- PSMA3 (proteasome 20S subunit alpha 3): involved in, NAS PMID:33815406
- PSMA4 (proteasome 20S subunit alpha 4): involved in, NAS PMID:33815406
- PSMA5 (proteasome 20S subunit alpha 5): involved in, NAS PMID:33815406
- PSMA6 (proteasome 20S subunit alpha 6): involved in, NAS PMID:33815406
- PSMA7 (proteasome 20S subunit alpha 7): involved in, NAS PMID:33815406
- PSMB1 (proteasome 20S subunit beta 1): involved in, NAS PMID:33815406
- PSMB10 (proteasome 20S subunit beta 10): involved in, NAS PMID:33815406
- PSMB11 (proteasome subunit beta 11): involved in, NAS PMID:33815406
- PSMB2 (proteasome 20S subunit beta 2): involved in, NAS PMID:33815406
- PSMB3 (proteasome 20S subunit beta 3): involved in, NAS PMID:33815406
- PSMB4 (proteasome 20S subunit beta 4): involved in, NAS PMID:33815406
- PSMB8 (proteasome 20S subunit beta 8): involved in, NAS PMID:33815406
- PSMB9 (proteasome 20S subunit beta 9): involved in, NAS PMID:33815406

Complexes and other annotated entities (2):
- 20S immunoproteasome complex: involved in, NAS PMID:33815406
- 20S thymoproteasome complex: involved in, NAS PMID:33815406
